Organism: Drosophila melanogaster
Source: FlyEnrichr library GO Biological Process 2018
Set type: genes annotated to a Gene Ontology biological process

Genes (140):
ash2, bab1, bab2, bonsai, Cdk9, CG13096, CG1789, CG2017, CG33158, CG4849, CG5641, CG6791, CG7101, csul, CycT, dac, Dgp-1, dpa, Dref, dup, E(bx), e(y)3, eEF1alpha1, eEF1alpha2, eEF1beta,
eEF1delta, eEF1gamma, eEF2, eEFSec, eIF1A, eIF3m, eIF4E1, eRF3, eya, fs(1)Ya, Gnf1, hoip, Iswi, kin17, lgs, Mcm10, Mcm2, Mcm6, mEFTs, mEFTu1, mEFTu2, mRpL1, mRpL10, mRpL11, mRpL12,
mRpL13, mRpL14, mRpL15, mRpL16, mRpL17, mRpL19, mRpL2, mRpL20, mRpL3, mRpL33, mRpL37, mRpL38, mRpL39, mRpL4, mRpL40, mRpL41, mRpL42, mRpL43, mRpL51, mRpL52, mRpL55, mRpL9, mRpS10, mRpS11, mRpS17,
mRpS18A, mRpS18B, mRpS18C, mRpS2, mRpS21, mRpS22, mRpS24, mRpS25, mRpS26, mRpS28, mRpS29, mRpS30, mRpS31, mRpS33, mRpS34, mRpS35, mRpS5, mRpS6, mRpS7, mRpS9, mRRF1, NHP2, Nipped-A, Nurf-38, Orc2,
Orc3, Orc5, Orc6, PCNA, pelo, Pif1, pita, pix, PolA1, PolrMT, Prim2, RecQ4, RecQ5, Rga, RPA1, RPA3, RpL10Aa, RpL10Ab, RpL24, RpL24-like, RpL37-2, RpL40, RpL41, RpL7A, RpLP0-like,
RpS14a, RpS14b, RpS20, RpS23, RpS27, RpS4, RpS5a, RpS5b, RpS8, spen, sta, SuUR, tll, Top1, vri

Set: cellular macromolecule biosynthetic process (GO:0034645)
